# polyamine metabolic process

Organism: Xenopus tropicalis
Source: Gene Ontology annotations
Aspect: biological process
Evidence codes: IEA electronic annotation

The chemical reactions and pathways involving polyamines, any organic compound containing two or more amino groups.

Genes annotated directly: acts upstream of or within, IEA (6):
- srm (spermidine synthase)
- sat1 (spermidine/spermine N1-acetyltransferase 1)
- sms (spermine synthase)
- odc1 (ornithine decarboxylase 1)
- satl1 (spermidine/spermine N1-acetyl transferase like 1)
- azin2 (antizyme inhibitor 2)

Further genes annotated to more specific terms (9):
agmat agmat.2 amd1 aoc1 azin1 dhps LOC100498433 LOC100498594 smox

Identifier: GO:0006595
Synonyms: polyamine metabolism
Parent terms: is a biogenic amine metabolic process
Child terms with annotated genes: polyamine biosynthetic process (10); polyamine catabolic process (2); spermine metabolic process (3); spermidine metabolic process (3); putrescine metabolic process (9)
